# four-way junction DNA binding

Organism: Candidozyma auris
Source: Gene Ontology annotations
Aspect: molecular function
Evidence codes: IEA electronic annotation

Binding to a DNA segment containing four-way junctions, also known as Holliday junctions, a structure where two DNA double strands are held together by reciprocal exchange of two of the four strands, one strand each from the two original helices.

Genes annotated directly (2):
- B9J08_000907: enables, IEA
- B9J08_003488: enables, IEA

Identifier: GO:0000400
Synonyms: Holliday junction binding
Parent terms: is a DNA secondary structure binding
Child terms with annotated genes: crossed form four-way junction DNA binding (1)
